# genital herpes

Organism: Homo sapiens
Source: Harmonizome dataset DISEASES Text-mining Gene-Disease Association Evidence Scores
Set type: disease
Association: gene-disease associations from automated text-mining of biomedical literature
Measurement: association by text-mining

A herpes simplex that results_in infection located_in genital system, or located_in rectum, has_material_basis_in Human herpesvirus 1 or has_material_basis_in Human herpesvirus 2, which is transmitted_by sexual contact. The infection has_symptom sores, has_symptom fever, and has_symptom swollen glands. (Human Disease Ontology, DOID_8704)

Genes (77):
ACKR1, NFU1, YY2, NBPF8, SLC25A18, CD4, ATAD2, GYPC, NECTIN1, NBPF10, NKAIN2, FCHSD2, EIF3M, IGF2-AS, CD79A, TTC39A, MYD88, EZR, ZNF35, IFNA1, FICD, TLR9, CXCL9, ZBTB32, TNFRSF14,
SCNN1D, TLR3, TBX21, EOMES, CXCL10, BIRC6, IL2, TLR7, GUK1, CCL5, GH2, NECTIN2, GML, DFFB, IL15, CCL3, HVCN1, NELFCD, SFTPA1, C4A, MACROH2A1, CXCL1, KIF5B, SERPINH1, IFNA2,
DEFB4A, KDM1A, IFNG, CNOT2, IFNAR2, HSPA9, USH2A, TNF, PIGA, JPT1, RAG2, APRT, PNMA2, ICAM3, EXTL3, OR10K2, IL10, CFD, LATS1, IFNB1, HLA-A, CXCL11, STAT1, IDS, CD209,
GPANK1, APOE
